GO term: acute inflammatory response to antigenic stimulus
Species: Homo sapiens
Database: Gene Ontology annotations
Description: An acute inflammatory response to an antigenic stimulus. An acute inflammatory response occurs within a matter of minutes or hours, and either resolves within a few days or becomes a chronic inflammatory response.
Identifier: GO:0002438
Parent terms: is a inflammatory response to antigenic stimulus; is a acute inflammatory response
Child terms with annotated genes: hypersensitivity (11)
Aspect: biological process
Evidence codes: IBA biological aspect of ancestor; IDA direct assay; IEA electronic annotation

Genes annotated directly (5):
- NPFF (neuropeptide FF-amide peptide precursor): involved in, IBA; IEA
- ORM2 (orosomucoid 2): involved in, IBA
- ELANE (elastase, neutrophil expressed): involved in, IBA
- ORM1 (orosomucoid 1): involved in, IBA
- CD6 (CD6 molecule): involved in, IDA PMID:17601777

Further genes annotated to more specific terms (11):
FCER1A, FCGR1A, FCGR1BP, FCGR2A, FCGR2B, FCGR2C, FCGR3A, FCGR3B, GATA3, IGHE, IGHG1
